Organism: Homo sapiens
Source: GeneSigDB
Tissue: Leukemia
Study organism: Human
Platform: affy_U133A
Source paper: PMID 16423987, SuppTable3g1

Genes (43):
BMI1, CAMKK2, CAPG, CCND2, CCND3, CORO1A, CRIP2, EPS15, GFI1, HCK, HHEX, HMGA1, HOXA7, HRAS, HSP90B1, IFNGR2, IL17RB, IL2RG, IL7, IRAG2, KIT, MCM5, MECOM, MEF2C, MEIS1,
MID1, NCOR2, NF1, NFKB2, NOTCH1, NOTCH2, PARVB, PIM1, PKIG, POU2F2, RP1-170O19.21, RRAS2, SNX5, STAT5A, STAT5B, SWAP70, USP3, ZFP36

Signature: Leukemia_Erkeland06_68genes
Supplementary Table 3g. Genes present in VIS identified in the AKXD model and differentially expressed in the pediatric AML dataset
